# GO0001190 rna polymerase ii transcription factor binding transcription factor activity involved in positive regulation of transcription

Organism: Homo sapiens
Source: miEAA, miRWalk GO mature

microRNAs (47):
hsa-miR-101-3p, hsa-miR-103a-3p, hsa-miR-106b-5p, hsa-miR-107, hsa-miR-10b-5p, hsa-miR-122-5p, hsa-miR-124-3p, hsa-miR-128-3p, hsa-miR-129-5p, hsa-miR-130a-3p, hsa-miR-135b-5p, hsa-miR-137-3p, hsa-miR-141-3p, hsa-miR-142-3p, hsa-miR-144-3p, hsa-miR-145-5p, hsa-miR-149-5p, hsa-miR-155-5p, hsa-miR-15a-5p, hsa-miR-16-5p, hsa-miR-181a-5p, hsa-miR-182-5p, hsa-miR-200b-3p, hsa-miR-203a-3p, hsa-miR-21-5p,
hsa-miR-223-3p, hsa-miR-23b-3p, hsa-miR-24-3p, hsa-miR-25-3p, hsa-miR-26a-5p, hsa-miR-26b-5p, hsa-miR-27b-3p, hsa-miR-29c-3p, hsa-miR-30a-5p, hsa-miR-30b-5p, hsa-miR-324-5p, hsa-miR-326, hsa-miR-335-5p, hsa-miR-342-3p, hsa-miR-34a-5p, hsa-miR-34b-3p, hsa-miR-34b-5p, hsa-miR-34c-5p, hsa-miR-449a, hsa-miR-494-3p, hsa-miR-615-3p, hsa-miR-93-5p
